Disease: primary hyperoxaluria type 1
Species: Saccharomyces cerevisiae S288C
Database: Alliance of Genome Resources disease annotations
Description: A primary hyperoxaluria characterized by failure to transaminate glyoxylate resulting in accumulation of calcium oxalate in various tissues that has material basis in homozygous or compound heterozygous mutation in the AGXT gene on chromosome 2q37.3.
Identifier: DOID:0111670
Synonyms: alanine-glyoxylate aminotransferase deficiency; glycolic aciduria; Hepatic AGT Deficiency; HP1; Oxalosis 1; oxalosis I
Parent terms: is a primary hyperoxaluria
Evidence codes: IEA electronic annotation

Associated genes (1):
- AGX1 (alanine--glyoxylate transaminase): implicated via orthology, IEA based on AGXT (Hsa), Agxt (Dme), Agxt (Mmu)
